Organism: Homo sapiens
Source: Enrichr library Rare Diseases AutoRIF ARCHS4 Predictions
Set type: genes associated with a disease
Resource: https://amp.pharm.mssm.edu/geneshot/

Genes (200):
ABCD1, ACAA1, ACACB, ACADVL, ACO1, ACP2, ACSL1, ACSM5, ACSS2, ADH1B, ADIPOQ, ADIPOR2, AGPAT2, AGXT, AIFM2, ALB, ALDH2, ALDH4A1, AMBP, ANXA11, AOC3, AOX1, APH1A, APOA5, APOC1,
APOC2, APOC4-APOC2, APOE, APOH, AQP7, ARHGEF10L, ASGR2, BCL3, BHMT2, BOK, C14orf180, C1QA, C1QC, C1S, C2, C3, C4A, C8A, C8B, CD14, CD68, CD81, CEBPA, CEBPB, CERS2,
CES1, CFB, CFD, CHMP4B, CIDEC, CLPTM1, CLUH, CPB2, CREG1, CTDSP1, CTSB, CTSD, CTSZ, CYP27A1, CYP2C9, DGAT2, EHD1, EPHX1, F11, F2, F7, FCGRT, FGA, FGB, FGG,
FGL1, FTCD, FURIN, G0S2, GAA, GLYCTK, GPAM, GPD1, GRINA, GRN, GSN, H6PD, HNMT, HPR, HPX, ICAM1, IL13RA1, INF2, ISY1-RAB43, ITIH1, ITIH3, ITIH4, KNG1, LAMP1, LASP1,
LDHD, LILRB4, LIPE, LRP1, LRP5, MAN2B1, MAPKAPK2, MAT1A, METRNL, MGAT1, MGAT4B, MGLL, MLXIPL, MOGS, MST1, MYO1C, MYO9B, NAGLU, NINJ1, NR1H3, NUCB1, OAF, OGFR, ORM1, ORM2,
ORMDL3, OSGIN1, P4HB, PAH, PC, PCK2, PCOLCE2, PCYT2, PDXK, PFKFB3, PLEKHM2, PLEKHO2, PLG, PLIN1, PLIN4, PNPLA2, POR, PPIF, PROC, PSAP, PXDC1, RAB20, RAB35, RAB5C, RAB7B,
RAPGEF1, RBP4, RETSAT, RP5-966M1.6, RRBP1, RXRA, SAA1, SBNO2, SDF4, SEC16B, SELENOP, SEMA3G, SERPINA1, SERPINA4, SERPIND1, SERPINF1, SERPINF2, SIGLEC1, SLC15A3, SLC22A1, SLC2A2, SLC38A10, SLC66A2, SLCO2B1, SPHK1,
SPSB1, SQOR, STAB1, STBD1, TAOK2, TBC1D2B, TFE3, THRSP, TMBIM1, TMEM127, TMEM37, TMT1A, TNIP1, TNS3, TOM1, TPCN1, TRARG1, TRIP10, TSPAN4, UNC93B1, UPF1, USF2, VTN, WDR81, ZDHHC5

Gene list: Lipodystrophy
